Phenotype: decreased RNA level during cellular response to pheromone and nitrogen starvation
Species: Schizosaccharomyces pombe
Database: PomBase single-locus phenotype annotations
Description: A cell phenotype in which the amount of RNA measured in a cell during a cellular response to a pheromone that occurs when the cell is subject to nitrogen starvation is lower than normal. Total RNA or a specific RNA may be affected.
Identifier: FYPO:0004176
Synonyms: decreased transcript level during cellular response to pheromone and nitrogen starvation; reduced RNA level during cellular response to pheromone and nitrogen starvation
Parent terms: is a decreased RNA level during nitrogen starvation; is a decreased RNA level during cellular response to pheromone

Genes whose perturbation gives this phenotype (1):
- map1 (DNA-binding transcription factor, MADS-box Map1): map1delta (deletion, transcript expression level) PMID:8668157
